TE4
Homo sapiens, Harmonizome dataset DepMap CRISPR Gene Dependency

Esophageal Squamous Cell Carcinoma cell line (Cancer Dependency Map)

Link: https://depmap.org/portal/cell_line/ACH-000917
Set type: cell line
Association: gene-cell line associations by sensitivity of cell line to gene knockdown
Measurement: relative cell proliferation

Genes (361):
RELCH, ERN1, RAI14, PAX9, RAI1, AP1S1, HMG20A, XBP1, ARF5, AMER2, TCAP, EPN2, PIH1D1, PPP1R1B, NPC2, PGAP3, SYT17, CD82, NEUROD2, MOSMO, WDR13, ZXDA, CDRT15L2, OR52J3, CSTPP1,
SLC5A10, NKX2-8, FBXW10B, TOP1MT, USP49, OR4L1, EVX2, CIDEB, CD46, FIG4, STARD3, HOXB8, PLD6, CCDC8, VIPAS39, MIEN1, MICU1, PDIA6, PGAP1, LRP5, SMCR8, HTRA2, ANXA8, PNMT, RNF212B,
CRYL1, CSTF2, ARFGEF1, SUPT3H, HOXB4, OR4S2, NKX2-1, ASF1A, ADD2, MAGEA6, SULT1A2, UBQLN2, MYH6, TMEM132E, RXFP3, DLGAP4, CACNB2, RALGAPB, FAM219B, NUDT8, SLF1, OR7C1, GOLM2, ACVRL1, RABEP2,
GOSR1, CLU, TTN, CHRM4, FOXA1, SUPT7L, CYP2F1, CA10, NAALADL1, AP2A1, RBM47, AAGAB, ADAP2, GMDS, BAZ1A, INSM2, YIPF5, LDLR, CCDC32, RGN, JPH4, CDK2AP2, CEACAM16, ATAD3A, CARNS1,
MYH7, TAS2R10, MTUS1, ACSM5, ZAR1, MMP15, SLC35C1, F2, TAPT1, TP53I11, FIMP1, TET3, TBX10, CORO1B, MTMR6, PJA2, NPC1, HNRNPUL1, AGXT2, MRAS, PRRC2B, SESTD1, DLG2, HOXA5, PCYT2,
CTSF, KRT86, PAGE2, FAM193A, MYBPC3, KCNJ14, VCPIP1, MATCAP2, PRAMEF4, FCHO2, CLPB, LARGE2, UGGT1, PRR23C, HOXB13, VPS50, PRKCB, SUCO, OSBP2, CHST13, SDR39U1, FBXL19, BCL2L2, NOMO2, TPBG,
PRR15L, OR6V1, CALHM4, TRIM43, HNRNPD, SLA, MAGOHB, CACNB1, SLC16A11, EIF2AK3, VSX1, PPP1R3E, PRKACG, RBM33, OR6B1, PRSS8, LTB4R2, ENTREP2, NFATC4, SHC1, EMSY, IRX3, BORCS5, BEST4, RHOD,
FBXW5, AP2A2, HOMEZ, CLUH, CBX6, KLHL26, IFI44, CHP2, SEMA5B, AQP3, LRFN4, MYO15A, ENTREP1, KIF24, OR4K13, UBAP2, POLD4, ERBB2, BMP8A, ARL9, PRAMEF14, KHDRBS2, C1QTNF4, ANP32A, BCAN,
SBNO2, GJB2, SYCP1, APOA4, FOXO3, SOX14, MED25, TBC1D10C, LTB4R, MFAP4, CDC42EP2, ALDH3A1, EFCC1, MT1A, REXO2, ARL6IP5, ALKBH5, TUBA3C, BRAP, RASL11A, KRT14, ENPEP, CCDC87, SERTM1, ELF3,
PTGIR, TRIT1, ITPK1, CR1L, HPD, ARHGAP30, NFKBIA, RBM18, IER3IP1, ACSF2, KXD1, BATF2, KIAA1143, IKZF3, ANAPC13, PHOSPHO1, SCAMP2, ZNF438, DERL2, NOSIP, PSPC1, EXOC2, ALOXE3, ME3, CARMIL3,
ABCC3, ACTR1B, RPRD2, CGB7, RGS7BP, RTL8B, ITIH3, GPR158, RCOR2, SHC3, HOXB9, MYL4, SSX2IP, ST6GAL2, KRTAP23-1, HSPA13, COX14, DTX1, CPNE4, APBB2, NPHS1, STK40, LCE6A, SREBF1, VMA21,
PODN, MVB12A, C19orf47, SCNN1B, SOAT1, AP2B1, DAO, TMEM167A, MSRB2, RCAN1, RASA4B, C1QTNF9, VPS33B, GOLGA6L6, AQP10, FAM135B, HOXB6, RTL8C, ZNF575, RIPK3, MCTS1, HDHD3, MDK, SGO2, SELENOM,
ATP4A, AASDHPPT, NFE2L1, RABIF, POLR2M, CXXC1, PIKFYVE, NPAP1, LGR6, TFAP2D, PDZRN4, TSNAXIP1, GDI2, CD2BP2, NGFR, MYL6B, PTGDR, HIBADH, OOEP, NCK2, HES7, FCER1G, TEKTL1, SLC22A11, TAL1,
CCL22, FYB1, GLI2, LLGL1, CISD1, EEF1A2, MFNG, CHD8, CD8A, STXBP3, PIK3R4, RNF17, OTUD1, TCIRG1, KEAP1, A4GALT, NAA35, TBC1D28, CEP97, PLCB1, ERI1, CYFIP1, ARHGAP1, ARF1, WASF2,
CSMD2, ITGB8, HIF1A, IREB2, ZFPL1, ELK1, BCL9L, CENPV, TMEM143, ACCS, COX18
